Disease: retinitis pigmentosa 70
Species: Mus musculus
Database: Alliance of Genome Resources disease annotations
Description: A retinitis pigmentosa that has material basis in mutation in the PRPF4 gene on chromosome 9q32.
Identifier: DOID:0110392
Synonyms: PRPF4-related condition; RP70
Parent terms: is a autosomal dominant disease; is a retinitis pigmentosa
Evidence codes: IEA electronic annotation

Associated genes (1):
- Prpf4 (pre-mRNA processing factor 4): implicated via orthology, IEA based on PRPF4 (Hsa)
